Set: ectrodactyly
Species: Mus musculus (genes given as human orthologs)
Database: Harmonizome dataset MPO Gene-Phenotype Associations
Description: A condition in which middle parts of the hands and/or feet (digits and meta-carpals and -tarsals) are missing giving a cleft appearance. The severity is very variable ranging from slightly hypoplastic 3rd toe/fingers over absent 2nd or 3rd toes/fingers as far as oligo- or monodactyl hands and/or feet. (Human Phenotype Ontology, HP_0100257)
Link: http://www.informatics.jax.org/searches/Phat.cgi?id=MP:0005230
Set type: phenotype
Association: gene-phenotype associations from phenotyping studies of knockout mice
Measurement: association by various assays depending on phenotype

Genes (7):
DLX6, DLX5, HOXA13, MBD4, HOXD13, IFT122, TP63
